microRNA set: PIM1
Species: Rattus norvegicus
Database: miEAA, miRTarBase mature

microRNAs (1):
rno-miR-124-3p
